familial erythrocytosis 1
Mus musculus, Alliance of Genome Resources disease annotations

A primary polycythemia that has material basis in mutation in the gene encoding the erythropoietin receptor. It is characterized by increased serum red blood cell mass and hemoglobin concentration, hypersensitivity of erythroid progenitors to EPO, and low serum levels of EPO.

Identifier: DOID:0060652
Synonyms: autosomal dominant benign erythrocytosis; benign familial polycythemia; congenital erythrocytosis; ECYT1; hereditary erythrocytosis; PFCP
Parent terms: is a autosomal dominant disease; is a primary polycythemia
Evidence codes: IEA electronic annotation

Associated genes (3):
- Epor (erythropoietin receptor): implicated via orthology, IEA based on EPOR (Hsa)
- Jak2 (Janus kinase 2): implicated via orthology, IEA based on JAK2 (Hsa)
- Sh2b3 (SH2B adaptor protein 3): implicated via orthology, IEA based on SH2B3 (Hsa)
